xanthine oxidase activity
Macaca mulatta, Gene Ontology annotations

Catalysis of the reaction: xanthine + H2O + O2 = urate + H2O2.

Identifier: GO:0004855
Parent terms: is a oxidoreductase activity, acting on CH or CH2 groups, oxygen as acceptor
Aspect: molecular function
Evidence codes: IEA electronic annotation

Genes annotated directly (1):
- XDH (xanthine dehydrogenase): enables, IEA
